Phenotype: loss of asymmetry AWC
Species: Caenorhabditis elegans
Database: WormBase phenotype annotations
Description: The two morphologically bilaterally symmetric olfactory neurons AWC left (AWCL) and AWC right (AWCR) fail to undergo a left/right asymmetric diversification in cell fate.
Identifier: WBPhenotype:0001661
Parent terms: is a neuronal cell fate specification variant; is a loss of left right asymmetry

Genes whose perturbation gives this phenotype (31):
- inx-19 (Innexin-19): (allele) WBPaper00032215; (RNAi) WBPaper00029404
- unc-2 (Voltage-dependent calcium channel type A subunit alpha-1): (allele) WBPaper00003760
- pct-1 (Cyclin-dependent kinase 17): (RNAi) WBPaper00039901
- C25D7.19: (allele) WBPaper00003760
- nsy-4 (Clc-like protein): (allele) WBPaper00044621; (RNAi) WBPaper00028384
- unc-43 (Calcium/calmodulin-dependent protein kinase II association-domain domain-containing protein;Calcium/calmodulin-dependent protein kinase type II): (allele) WBPaper00003760
- unc-104 (Kinesin-like protein unc-104): (RNAi) WBPaper00039901
- egl-2 (Potassium voltage-gated channel protein eag): (allele) WBPaper00003760
- tax-4 (Cyclic nucleotide-gated channel): (allele) WBPaper00003760
- daf-11 (Receptor-type guanylate cyclase daf-11;guanylate cyclase): (allele) WBPaper00003760; (allele) WBPaper00029060
- sax-3 (Protein sax-3): (allele) WBPaper00003760
- unc-36 (Voltage-dependent calcium channel unc-36): (allele) WBPaper00003760
- nsy-1 (Mitogen-activated protein kinase kinase kinase nsy-1;mitogen-activated protein kinase kinase kinase): (allele) WBPaper00003760; (allele) WBPaper00029060; (allele) WBPaper00056944
- bkip-1 (BK channel Interacting Protein): (allele) WBPaper00049114
- sax-5: (allele) WBPaper00003760
- lin-49 (Protein lin-49): (allele) WBPaper00006052
- slo-2 (RCK N-terminal domain-containing protein): (allele) WBPaper00049114
- unc-76 (MitMem_reg domain-containing protein;UNC-76): (allele) WBPaper00003760
- die-1 (C2H2-type domain-containing protein): (allele) WBPaper00044621
- odr-1 (guanylate cyclase): (allele) WBPaper00003760
- C01G10.20: (allele) WBPaper00003760
- nsy-7 (Transcription factor nsy-7): (allele) WBPaper00032896; (RNAi) WBPaper00032896
- sek-1 (Dual specificity mitogen-activated protein kinase kinase sek-1): (allele) WBPaper00044621
- slo-1 (BK channel;Calcium-activated potassium channel slo-1): (allele) WBPaper00003760; (allele) WBPaper00049114
- unc-33 (Amidohydrolase-related domain-containing protein;Protein unc-33): (allele) WBPaper00003760
- 21ur-15583 (ncRNA): (allele) WBPaper00039901
- tax-2 (Cyclic nucleotide-binding domain-containing protein): (allele) WBPaper00003760
- olrn-1 (G_PROTEIN_RECEP_F1_2 domain-containing protein): (allele) WBPaper00029060
- unc-44 (AO66 ankyrin;Ankyrin-2;Trans-sialidase;UNC-44;ZU5 domain-containing protein): (allele) WBPaper00003760
- vab-3 (Paired box protein 6 homolog): (allele) WBPaper00003760
- tir-1 (ADP-ribosyl cyclase/cyclic ADP-ribose hydrolase;NAD(+) hydrolase tir-1;Sterile alpha and TIR motif-containing protein 1): (allele) WBPaper00003760; (allele) WBPaper00039901; (RNAi) WBPaper00024676
